PLK1
Homo sapiens, miEAA, NPInter mature

microRNAs (2):
- hsa-miR-874-3p
- hsa-miR-877-3p
